# TRIPITRAMINE

Organism: Homo sapiens
Source: Probes & Drugs

Targets (6):
- CHRM1 (cholinergic receptor muscarinic 1): antagonist; biochemical pActivity 8.8; cellular pActivity 8.62
- CHRM2 (cholinergic receptor muscarinic 2): antagonist; biochemical pActivity 9.6; cellular pActivity 9.54
- CHRM3 (cholinergic receptor muscarinic 3): antagonist; biochemical pActivity 6.83; cellular pActivity 7.12
- CHRM4 (cholinergic receptor muscarinic 4): antagonist; biochemical pActivity 7.94; cellular pActivity 8.06
- CHRM5 (cholinergic receptor muscarinic 5): antagonist; biochemical pActivity 7.5; cellular pActivity 7.47
- GPM3: biochemical pActivity 6.55
